abnormal epicardium development
Mus musculus, Mouse Genome Informatics, Mammalian Phenotype annotations of single-gene genotypes

any anomaly in the the progression of the heart epicardium over time, from its formation to the mature structure

Identifier: MP:0031590
Synonyms: abnormal development of the visceral serous pericardium of heart; abnormal epicardial development; abnormal visceral serous pericardium proper development
Parent terms: is a abnormal epicardium morphology; is a abnormal pericardium development

Genes whose perturbation gives this phenotype (4):
- Ep300 (E1A binding protein p300): Ep300<tm1Reck>/Ep300<+> PMID:14517255
- Flrt2 (fibronectin leucine rich transmembrane protein 2): Flrt2<tm1Rob>/Flrt2<tm1Rob> PMID:21350012
- Itga4 (integrin alpha 4): Itga4<tm1Hyn>/Itga4<tm1Hyn> PMID:7539359; Itga4<tm1Jty>/Itga4<tm1Jty> PMID:12021259
- Zfp36l1 (zinc finger protein 36, C3H type-like 1): Zfp36l1<tm1Pjb>/Zfp36l1<tm1Pjb> PMID:15226444
